DICER1 (dicer 1, ribonuclease III)
Homo sapiens, TFLink, small- and large-scale evidence

Targets (59):
- ANG (angiogenin)
- BCAR3 (BCAR3 adaptor protein, NSP family member)
- C2orf42 (chromosome 2 open reading frame 42)
- C9orf72 (C9orf72-SMCR8 complex subunit)
- CCDC107 (coiled-coil domain containing 107)
- CCDC43 (coiled-coil domain containing 43)
- COQ6 (coenzyme Q6, monooxygenase)
- DUSP19 (dual specificity phosphatase 19)
- EIF3B (eukaryotic translation initiation factor 3 subunit B)
- EMP1 (epithelial membrane protein 1)
- FCHSD2 (FCH and double SH3 domains 2)
- GADD45A (growth arrest and DNA damage inducible alpha)
- H4C1 (H4 clustered histone 1)
- HBB (hemoglobin subunit beta)
- HNRNPH3 (heterogeneous nuclear ribonucleoprotein H3)
- HSPA6 (heat shock protein family A (Hsp70) member 6)
- ILF2 (interleukin enhancer binding factor 2)
- ITFG2 (integrin alpha FG-GAP repeat containing 2)
- KIAA1671 (KIAA1671)
- KLHL32 (kelch like family member 32)
- KLHL7 (kelch like family member 7)
- KNL1 (kinetochore scaffold 1)
- LRP6 (LDL receptor related protein 6)
- MED15 (mediator complex subunit 15)
- MED16 (mediator complex subunit 16)
- MGA (MAX dimerization protein MGA)
- MT-ATP6 (mitochondrially encoded ATP synthase 6)
- MT-ATP8 (mitochondrially encoded ATP synthase 8)
- MT-ND2 (mitochondrially encoded NADH dehydrogenase 2)
- MT-ND6 (mitochondrially encoded NADH dehydrogenase 6)
- MTF2 (metal response element binding transcription factor 2)
- MYO18B (myosin XVIIIB)
- NAA25 (N-alpha-acetyltransferase 25, NatB auxiliary subunit)
- NAGK (N-acetylglucosamine kinase)
- NBPF1 (NBPF member 1)
- NCOA7 (nuclear receptor coactivator 7)
- NDUFB9 (NADH:ubiquinone oxidoreductase subunit B9)
- NDUFS7 (NADH:ubiquinone oxidoreductase core subunit S7)
- NOP2 (NOP2 nucleolar protein)
- PAMR1 (peptidase domain containing associated with muscle regeneration 1)
- PFKM (phosphofructokinase, muscle)
- PLCH1 (phospholipase C eta 1)
- POLDIP3 (DNA polymerase delta interacting protein 3)
- POLG (DNA polymerase gamma, catalytic subunit)
- RNASE4 (ribonuclease A family member 4)
- RPL24 (ribosomal protein L24)
- RPL5 (ribosomal protein L5)
- SCD (stearoyl-CoA desaturase)
- SNX16 (sorting nexin 16)
- SP2 (Sp2 transcription factor)
- STRAP (serine/threonine kinase receptor associated protein)
- TATDN1 (TatD DNase domain containing 1)
- TFIP11 (tuftelin interacting protein 11)
- TIA1 (TIA1 cytotoxic granule associated RNA binding protein)
- TMEM259 (transmembrane protein 259)
- TMEM39A (transmembrane protein 39A)
- WDR74 (WD repeat domain 74)
- YARS2 (tyrosyl-tRNA synthetase 2)
- ZBTB9 (zinc finger and BTB domain containing 9)
